GO term: peroxiredoxin activity
Species: Candida parapsilosis CDC317
Database: Gene Ontology annotations
Description: Catalysis of the reaction: [protein]-dithol + ROOH = [protein]-disulfide + H2O + ROH.
Identifier: GO:0051920
Synonyms: PRDX activity; Prx activity
Parent terms: is a peroxidase activity
Child terms with annotated genes: thioredoxin-dependent peroxiredoxin activity (5)
Aspect: molecular function
Evidence codes: IEA electronic annotation

Genes annotated directly: enables, IEA (4):
CPAR2_805200, PRX1, CPAR2_805010, CPAR2_805210

Further genes annotated to more specific terms (5):
- AHP2 (Ahp2p)
- CPAR2_402640 (peroxiredoxin family protein)
- CPAR2_404840 (peroxiredoxin)
- CPAR2_603150 (glutathione peroxidase)
- TRP99 (Trp99p)
